central nervous system myelin maintenance
Gallus gallus, Gene Ontology annotations

The process in which the structure and material content of mature central nervous system myelin is kept in a functional state.

Identifier: GO:0032286
Synonyms: central nervous system myelin sheath maintenance; myelin maintenance in central nervous system
Parent terms: is a myelin maintenance; part of central nervous system myelination
Aspect: biological process
Evidence codes: IBA biological aspect of ancestor; IEA electronic annotation

Genes annotated directly (3):
- MYRF (myelin regulatory factor): involved in, IBA
- CLU (clusterin): involved in, IEA
- FA2H (fatty acid 2-hydroxylase): involved in, IBA
